Monkeypox virus unknown protein
Homo sapiens, Enrichr library Virus-Host PPI P-HIPSTer 2020

Set type: human proteins that interact, or are predicted to interact, with a virus or viral protein
Resource: http://phipster.org/

Genes (119):
- ABL1 (ABL proto-oncogene 1, non-receptor tyrosine kinase)
- AHCY (adenosylhomocysteinase)
- APP (amyloid beta precursor protein)
- ARHGEF11 (Rho guanine nucleotide exchange factor 11)
- ARHGEF4 (Rho guanine nucleotide exchange factor 4)
- ATM (ATM serine/threonine kinase)
- ATXN3 (ataxin 3)
- B2M (beta-2-microglobulin)
- BAD (BCL2 associated agonist of cell death)
- BAG3 (BAG cochaperone 3)
- BAK1 (BCL2 antagonist/killer 1)
- BBC3 (BCL2 binding component 3)
- BECN1 (beclin 1)
- BRCA1 (BRCA1 DNA repair associated)
- CD8A (CD8 subunit alpha)
- CD8B (CD8 subunit beta)
- CDK2 (cyclin dependent kinase 2)
- CHRNA1 (cholinergic receptor nicotinic alpha 1 subunit)
- CHRNA4 (cholinergic receptor nicotinic alpha 4 subunit)
- COPB1 (coat protein complex I subunit beta 1)
- CSNK2A1 (casein kinase 2 alpha 1)
- CTLA4 (cytotoxic T-lymphocyte associated protein 4)
- CTNNB1 (catenin beta 1)
- CUL1 (cullin 1)
- CUL3 (cullin 3)
- DAAM1 (dishevelled associated activator of morphogenesis 1)
- DHX9 (DExH-box helicase 9)
- DIAPH1 (diaphanous related formin 1)
- EGFR (epidermal growth factor receptor)
- ELAVL1 (ELAV like RNA binding protein 1)
- ENAH (ENAH actin regulator)
- EP300 (EP300 lysine acetyltransferase)
- EPS15 (epidermal growth factor receptor pathway substrate 15)
- ESR1 (estrogen receptor 1)
- EVL (Enah/Vasp-like)
- EZR (ezrin)
- FASLG (Fas ligand)
- FEN1 (flap structure-specific endonuclease 1)
- FMNL1 (formin like 1)
- FN1 (fibronectin 1)
- GAPDH (glyceraldehyde-3-phosphate dehydrogenase)
- GRB2 (growth factor receptor bound protein 2)
- GRK2 (G protein-coupled receptor kinase 2)
- GSK3B (glycogen synthase kinase 3 beta)
- HGS (hepatocyte growth factor-regulated tyrosine kinase substrate)
- HLA-A (major histocompatibility complex, class I, A)
- HLA-B (major histocompatibility complex, class I, B)
- HLA-C (major histocompatibility complex, class I, C)
- HSPA4 (heat shock protein family A (Hsp70) member 4)
- HSPA5 (heat shock protein family A (Hsp70) member 5)
- HSPA8 (heat shock protein family A (Hsp70) member 8)
- IGSF9 (immunoglobulin superfamily member 9)
- ITGA4 (integrin subunit alpha 4)
- KIR3DS1 (killer cell immunoglobulin like receptor, three Ig domains and short cytoplasmic tail 1)
- LILRB1 (leukocyte immunoglobulin like receptor B1)
- LILRB2 (leukocyte immunoglobulin like receptor B2)
- MDM2 (MDM2 proto-oncogene)
- MIF (macrophage migration inhibitory factor)
- MSN (moesin)
- MSX1 (msh homeobox 1)
- MSX2 (msh homeobox 2)
- MXRA8 (matrix remodeling associated 8)
- MYH9 (myosin heavy chain 9)
- NPM1 (nucleophosmin 1)
- NUDT1 (nudix hydrolase 1)
- NUDT15 (nudix hydrolase 15)
- NUDT8 (nudix hydrolase 8)
- PAICS (phosphoribosylaminoimidazole carboxylase and phosphoribosylaminoimidazolesuccinocarboxamide synthase)
- PCNA (proliferating cell nuclear antigen)
- PDE4D (phosphodiesterase 4D)
- PFAS (phosphoribosylformylglycinamidine synthase)
- POU2F1 (POU class 2 homeobox 1)
- POU3F1 (POU class 3 homeobox 1)
- POU3F3 (POU class 3 homeobox 3)
- POU6F1 (POU class 6 homeobox 1)
- PPP2R2A (protein phosphatase 2 regulatory subunit Balpha)
- PSMD1 (proteasome 26S subunit, non-ATPase 1)
- PSMD4 (proteasome 26S subunit ubiquitin receptor, non-ATPase 4)
- PTK2 (protein tyrosine kinase 2)
- PTK2B (protein tyrosine kinase 2 beta)
- RAD23B (RAD23 nucleotide excision repair protein B)
- RB1 (RB transcriptional corepressor 1)
- RBL1 (RB transcriptional corepressor like 1)
- RBL2 (RB transcriptional corepressor like 2)
- SFN (stratifin)
- SIRPB2 (signal regulatory protein beta 2)
- SIRT1 (sirtuin 1)
- SKP1 (S-phase kinase associated protein 1)
- SMAD3 (SMAD family member 3)
- SMARCA4 (SWI/SNF related BAF chromatin remodeling complex subunit ATPase 4)
- SQSTM1 (sequestosome 1)
- SRC (SRC proto-oncogene, non-receptor tyrosine kinase)
- SRPK2 (SRSF protein kinase 2)
- STAT1 (signal transducer and activator of transcription 1)
- STAT3 (signal transducer and activator of transcription 3)
- SUMO1 (small ubiquitin like modifier 1)
- SUMO2 (small ubiquitin like modifier 2)
- TARS1 (threonyl-tRNA synthetase 1)
- TERF1 (telomeric repeat binding factor 1)
- TERF2 (telomeric repeat binding factor 2)
- TPM4 (tropomyosin 4)
- TRGV3 (T cell receptor gamma variable 3)
- UBC (ubiquitin C)
- UBD (ubiquitin like modifier D)
- UIMC1 (ubiquitin interaction motif containing 1)
- VARS1 (valyl-tRNA synthetase 1)
- VCAM1 (vascular cell adhesion molecule 1)
- VCP (valosin containing protein)
- VPREB3 (V-set pre-B cell surrogate light chain 3)
- VSTM2B (V-set and transmembrane domain containing 2B)
- WASF1 (WASP family member 1)
- XPO5 (exportin 5)
- YLPM1 (YLP motif containing 1)
- YWHAB (tyrosine 3-monooxygenase/tryptophan 5-monooxygenase activation protein beta)
- YWHAE (tyrosine 3-monooxygenase/tryptophan 5-monooxygenase activation protein epsilon)
- YWHAG (tyrosine 3-monooxygenase/tryptophan 5-monooxygenase activation protein gamma)
- YWHAH (tyrosine 3-monooxygenase/tryptophan 5-monooxygenase activation protein eta)
- YWHAQ (tyrosine 3-monooxygenase/tryptophan 5-monooxygenase activation protein theta)
- YWHAZ (tyrosine 3-monooxygenase/tryptophan 5-monooxygenase activation protein zeta)
